Organism: Homo sapiens
Source: Harmonizome dataset PFOCR Pathway Figure Associations 2023
Set type: pathway

Genes (7):
MAL MYD88 STAT1 TIRAP TLR2 TLR4 TRAF6

Set: PMC139401__F2
TLR signal transduction pathways (Pathway Figure Optical Character Recognition, )
Study: PMC139401
Link: https://pfocr.wikipathways.org/figures/PMC139401__F2.html
